Gene list: MP:0003698 abnormal male reproductive system physiology
Species: Mus musculus
Database: Enrichr library MGI Mammalian Phenotype 2017
Set type: genes associated with a phenotype

Genes (18):
- Fut1 (fucosyltransferase 1)
- Phf13 (PHD finger protein 13)
- Kit (Kit proto-oncogene receptor tyrosine kinase)
- Pla2g10 (phospholipase A2, group X)
- Cdk4 (cyclin dependent kinase 4)
- Tgm4 (transglutaminase 4 (prostate))
- Semg1 (semenogelin 1)
- Mov10l1 (Mov10 like RISC complex RNA helicase 1)
- Ace (angiotensin I converting enzyme)
- Tex19.1 (testis expressed gene 19.1)
- Mefv (Mediterranean fever)
- Taldo1 (transaldolase 1)
- Rbp4 (retinol binding protein 4, plasma)
- Esr1 (estrogen receptor 1 (alpha))
- Rsph1 (radial spoke head 1 homolog (Chlamydomonas))
- Pla2g3 (phospholipase A2, group III)
- Tdrd7 (tudor domain containing 7)
- TCAM1P
